# MP:0005551 abnormal eye electrophysiology

Organism: Mus musculus
Source: Enrichr library MGI Mammalian Phenotype 2017
Set type: genes associated with a phenotype

Genes (117):
- Agtpbp1 (ATP/GTP binding protein 1)
- Aifm1 (apoptosis-inducing factor, mitochondrion-associated 1)
- Alms1 (ALMS1, centrosome and basal body associated)
- Apoe (apolipoprotein E)
- Asic2 (acid-sensing ion channel 2)
- Asic3 (acid-sensing ion channel 3)
- Atoh7 (atonal bHLH transcription factor 7)
- Barhl2 (BarH like homeobox 2)
- Bbs1 (Bardet-Biedl syndrome 1)
- Bbs2 (Bardet-Biedl syndrome 2)
- Bbs4 (Bardet-Biedl syndrome 4)
- Best1 (bestrophin 1)
- Bhlhe23 (basic helix-loop-helix family, member e23)
- Bmal1 (basic helix-loop-helix ARNT like 1)
- Bmp4 (bone morphogenetic protein 4)
- C1qtnf5 (C1q and tumor necrosis factor related protein 5)
- C3 (complement component 3)
- Cabp4 (calcium binding protein 4)
- Cacna1f (calcium channel, voltage-dependent, alpha 1F subunit)
- Cacna2d4 (calcium channel, voltage-dependent, alpha 2/delta subunit 4)
- Cacnb4 (calcium channel, voltage-dependent, beta 4 subunit)
- Ccnd1 (cyclin D1)
- Cdh23 (cadherin related 23 (otocadherin))
- Cdhr1 (cadherin-related family member 1)
- Cdkn1b (cyclin dependent kinase inhibitor 1B)
- Cerkl (ceramide kinase-like)
- Chrnb2 (cholinergic receptor nicotinic beta 2 subunit)
- Clcn2 (chloride channel, voltage-sensitive 2)
- Clcn3 (chloride channel, voltage-sensitive 3)
- Cplx3 (complexin 3)
- Cplx4 (complexin 4)
- Crhr1 (corticotropin releasing hormone receptor 1)
- Crx (cone-rod homeobox)
- Ctnna1 (catenin alpha 1)
- Dmd (dystrophin, muscular dystrophy)
- Dnajc5 (DnaJ heat shock protein family (Hsp40) member C5)
- Dnase2b (deoxyribonuclease II beta)
- Drd1 (dopamine receptor D1)
- Drd4 (dopamine receptor D4)
- Dscam (DS cell adhesion molecule)
- Rho (rhodopsin)
- Elovl4 (ELOVL fatty acid elongase 4)
- Epas1 (endothelial PAS domain protein 1)
- Erc2 (ELKS/RAB6-interacting/CAST family member 2)
- Fasl (Fas ligand)
- Fos (Fos proto-oncogene, AP-1 transcription factor subunit)
- Fscn2 (fascin actin-bundling protein 2)
- Fzd4 (frizzled class receptor 4)
- Gja10 (gap junction protein, alpha 10)
- Gja8 (gap junction protein, alpha 8)
- Glra1 (glycine receptor, alpha 1 subunit)
- Gnao1 (guanine nucleotide binding protein, alpha O)
- Gnat1 (G protein subunit alpha transducin 1)
- Gnb3 (guanine nucleotide binding protein (G protein), beta 3)
- Gngt1 (guanine nucleotide binding protein (G protein), gamma transducing activity polypeptide 1)
- Gnptab (N-acetylglucosamine-1-phosphate transferase, alpha and beta subunits)
- Grin3a (glutamate receptor ionotropic, NMDA3A)
- Grm6 (glutamate receptor, metabotropic 6)
- Guca1a (guanylate cyclase activator 1a (retina))
- Guca1b (guanylate cyclase activator 1B)
- Gucy2d (guanylate cyclase 2d)
- Hdac2 (histone deacetylase 2)
- Kcnj10 (potassium inwardly-rectifying channel, subfamily J, member 10)
- Lama1 (laminin, alpha 1)
- Lamb2 (laminin, beta 2)
- Large1 (LARGE xylosyl- and glucuronyltransferase 1)
- Lepr (leptin receptor)
- Lpcat1 (lysophosphatidylcholine acyltransferase 1)
- Lrat (lecithin-retinol acyltransferase (phosphatidylcholine-retinol-O-acyltransferase))
- Mertk (MER proto-oncogene tyrosine kinase)
- mt-Nd6 (NADH dehydrogenase 6, mitochondrial)
- Myo6 (myosin VI)
- Naglu (alpha-N-acetylglucosaminidase (Sanfilippo disease IIIB))
- Ndufs4 (NADH:ubiquinone oxidoreductase core subunit S4)
- Nr2e1 (nuclear receptor subfamily 2, group E, member 1)
- Oat (ornithine aminotransferase)
- Opa1 (OPA1, mitochondrial dynamin like GTPase)
- Pde6a (phosphodiesterase 6A, cGMP-specific, rod, alpha)
- Pde6b (phosphodiesterase 6B, cGMP, rod receptor, beta polypeptide)
- Pde6c (phosphodiesterase 6C, cGMP specific, cone, alpha prime)
- Pde6d (phosphodiesterase 6D, cGMP-specific, rod, delta)
- Pde6g (phosphodiesterase 6G, cGMP-specific, rod, gamma)
- Plin2 (perilipin 2)
- Rbp4 (retinol binding protein 4, plasma)
- Pomgnt1 (protein O-linked mannose beta 1,2-N-acetylglucosaminyltransferase)
- Pou4f2 (POU domain, class 4, transcription factor 2)
- Prkcq (protein kinase C, theta)
- Prph2 (peripherin 2)
- Rbp1 (retinol binding protein 1, cellular)
- Rbp3 (retinol binding protein 3, interstitial)
- Rcvrn (recoverin)
- Rd3 (retinal degeneration 3)
- Rdh12 (retinol dehydrogenase 12)
- Rdh5 (retinol dehydrogenase 5)
- Rgr (retinal G protein coupled receptor)
- Rgs7 (regulator of G protein signaling 7)
- Rom1 (rod outer segment membrane protein 1)
- Rorb (RAR-related orphan receptor beta)
- Rp1 (retinitis pigmentosa 1 (human))
- Rpe65 (retinal pigment epithelium 65)
- Rs1 (retinoschisis (X-linked, juvenile) 1 (human))
- Saxo6 (stabilizer of axonemal microtubules 6)
- Scn8a (sodium channel, voltage-gated, type VIII, alpha)
- Sdk2 (sidekick cell adhesion molecule 2)
- Sema4a (sema domain, immunoglobulin domain (Ig), transmembrane domain (TM) and short cytoplasmic domain, (semaphorin) 4A)
- Slc16a8 (solute carrier family 16 (monocarboxylic acid transporters), member 8)
- Slc4a3 (solute carrier family 4 (anion exchanger), member 3)
- Slc7a14 (solute carrier family 7 (cationic amino acid transporter, y+ system), member 14)
- Sod1 (superoxide dismutase 1, soluble)
- Sstr1 (somatostatin receptor 1)
- THUMPD3-AS1
- Trpm1 (transient receptor potential cation channel, subfamily M, member 1)
- Ttpa (tocopherol (alpha) transfer protein)
- Unc119 (unc-119 lipid binding chaperone)
- Unc13b (unc-13 homolog B)
- Ush2a (usherin)
- Vsx1 (visual system homeobox 1)
